Set: decidua
Species: Homo sapiens
Database: Harmonizome dataset GeneRIF Biological Term Annotations
Description: 1: The part of the mucous membrane lining the uterus that in higher placental mammals undergoes special modifications in preparation for and during pregnancy and is cast off at parturition. 2: The part of the mucous membrane of the uterus cast off in the process of menstruation. (BRENDA Tissue and Enzyme Source Ontology, BTO_0001360)
Set type: biological term
Association: gene-biological term associations from literature-supported statements describing functions of genes
Measurement: association by literature curation

Genes (90):
- ABCG2 (ATP binding cassette subfamily G member 2 (JR blood group))
- ACKR5 (atypical chemokine receptor 5)
- AKT1 (AKT serine/threonine kinase 1)
- ALOX5 (arachidonate 5-lipoxygenase)
- ANXA5 (annexin A5)
- ASPH (aspartate beta-hydroxylase)
- CAPN5 (calpain 5)
- CCL2 (C-C motif chemokine ligand 2)
- CCL5 (C-C motif chemokine ligand 5)
- CCN2 (cellular communication network factor 2)
- CD209 (CD209 molecule)
- CFTR (CF transmembrane conductance regulator)
- CRH (corticotropin releasing hormone)
- CRHR1 (corticotropin releasing hormone receptor 1)
- CRHR2 (corticotropin releasing hormone receptor 2)
- CSF2 (colony stimulating factor 2)
- CXCL10 (C-X-C motif chemokine ligand 10)
- CXCL12 (C-X-C motif chemokine ligand 12)
- CXCL16 (C-X-C motif chemokine ligand 16)
- CXCL8 (C-X-C motif chemokine ligand 8)
- CXCL9 (C-X-C motif chemokine ligand 9)
- CXCR3 (C-X-C motif chemokine receptor 3)
- CXCR4 (C-X-C motif chemokine receptor 4)
- DEPP1 (DEPP autophagy regulator 1)
- DKK1 (dickkopf Wnt signaling pathway inhibitor 1)
- EBAG9 (estrogen receptor binding site associated antigen 9)
- EDNRA (endothelin receptor type A)
- ENG (endoglin)
- FAAH (fatty acid amide hydrolase)
- FAS (Fas cell surface death receptor)
- FASLG (Fas ligand)
- FGFBP2 (fibroblast growth factor binding protein 2)
- FLT1 (fms related receptor tyrosine kinase 1)
- FOXO4 (forkhead box O4)
- FOXP3 (forkhead box P3)
- GALNT2 (polypeptide N-acetylgalactosaminyltransferase 2)
- GDF15 (growth differentiation factor 15)
- GJA1 (gap junction protein alpha 1)
- GNRH1 (gonadotropin releasing hormone 1)
- GNRH2 (gonadotropin releasing hormone 2)
- GPER1 (G protein-coupled estrogen receptor 1)
- HGF (hepatocyte growth factor)
- HLA-G (major histocompatibility complex, class I, G)
- HOXA10 (homeobox A10)
- HSD11B1 (hydroxysteroid 11-beta dehydrogenase 1)
- ICAM1 (intercellular adhesion molecule 1)
- IDO1 (indoleamine 2,3-dioxygenase 1)
- IFNG (interferon gamma)
- IL11 (interleukin 11)
- IL15 (interleukin 15)
- IL17A (interleukin 17A)
- IL23A (interleukin 23 subunit alpha)
- IL2RA (interleukin 2 receptor subunit alpha)
- KDR (kinase insert domain receptor)
- KISS1 (KiSS-1 metastasis suppressor)
- KISS1R (KISS1 receptor)
- LIF (LIF interleukin 6 family cytokine)
- LIFR (LIF receptor subunit alpha)
- MET (MET proto-oncogene, receptor tyrosine kinase)
- MMP2 (matrix metallopeptidase 2)
- MMP3 (matrix metallopeptidase 3)
- MMP9 (matrix metallopeptidase 9)
- MRC1 (mannose receptor C-type 1)
- MT3 (metallothionein 3)
- NEWENTRY
- NME1 (NME/NM23 nucleoside diphosphate kinase 1)
- NOS2 (nitric oxide synthase 2)
- NOS3 (nitric oxide synthase 3)
- NRP1 (neuropilin 1)
- PGR (progesterone receptor)
- PLA2G7 (phospholipase A2 group VII)
- PRL (prolactin)
- PROK1 (prokineticin 1)
- PROKR1 (prokineticin receptor 1)
- PTGFR (prostaglandin F receptor)
- RELA (RELA proto-oncogene, NF-kB subunit)
- RORC (RAR related orphan receptor C)
- RXFP1 (relaxin family peptide receptor 1)
- S100A8 (S100 calcium binding protein A8)
- S100A9 (S100 calcium binding protein A9)
- SCNN1A (sodium channel epithelial 1 subunit alpha)
- SFRP4 (secreted frizzled related protein 4)
- SPARC (secreted protein acidic and cysteine rich)
- SPP1 (secreted phosphoprotein 1)
- TGFBR3 (transforming growth factor beta receptor 3)
- TIMP2 (TIMP metallopeptidase inhibitor 2)
- TNF (tumor necrosis factor)
- UCN2 (urocortin 2)
- UCN3 (urocortin 3)
- VEGFA (vascular endothelial growth factor A)
